Organism: Homo sapiens
Source: Harmonizome dataset NURSA Protein-Protein Interactions
Set type: interacting protein
Association: protein-protein associations by co-occurrence of proteins in complexes recovered using IP-MS
Measurement: protein complex by immuno-precipitation followed by mass spectrometry

Genes (2):
CSNK2B, CSNK2A2

Gene set: CSNK2A1
casein kinase 2, alpha 1 polypeptide. Casein kinase II is a serine/threonine protein kinase that phosphorylates acidic proteins such as casein. It is involved in various cellular processes, including cell cycle control, apoptosis, and circadian rhythm. The kinase exists as a tetramer and is composed of an alpha, an alpha-prime, and two beta subunits. The alpha subunits contain the catalytic activity while the beta subunits undergo autophosphorylation. The protein encoded by this gene represents the alpha subunit. While this gene is found on chromosome 20, a related transcribed pseudogene is found on chromosome 11. Three transcript variants encoding two different proteins have been found for this gene. [provided by RefSeq, Jul 2014] (NCBI Entrez Gene Database, 1457)
Link: http://www.ncbi.nlm.nih.gov/gene/1457
